spondylometaepiphyseal dysplasia, short limb-hand type
Drosophila melanogaster, Alliance of Genome Resources disease annotations

A spondyloepimetaphyseal dysplasia characterized by short stature, short limbs and hands, and typical radiological features which include platyspondyly, metaphyseal, and epiphyseal involvement, short tubular bones of the limbs, and abnormal calcification of cartilage that has material basis in homozygous or compound heterozygous mutation in the DDR2 gene on chromosome 1q23.3.

Identifier: DOID:0112196
Synonyms: SMED, Short Limb-Abnormal Calcification Type; SMED, short limb-hand type; SMED-SL; SMED-SL/AC; SMED type 2; SMED Type II
Parent terms: is a autosomal recessive disease; is a spondyloepimetaphyseal dysplasia; is a Dwarfism
Evidence codes: IEA electronic annotation

Associated genes (2):
- smal (smoke alarm): implicated via orthology, IEA based on DDR2 (Hsa)
- Ddr (Discoidin domain receptor): implicated via orthology, IEA based on DDR2 (Hsa)
